GONADORELIN ACETATE
Homo sapiens, DGIdb

Targets (4):
- CDC42 (cell division cycle 42): NCI
- GNRHR (gonadotropin releasing hormone receptor): agonist; ChEMBL, TTD
- H2AC25 (H2A clustered histone 25): NCI
- INHBE (inhibin subunit beta E): NCI
